# strabismus

Organism: Homo sapiens
Source: Harmonizome dataset DISEASES Text-mining Gene-Disease Association Evidence Scores
Set type: disease
Association: gene-disease associations from automated text-mining of biomedical literature
Measurement: association by text-mining

Genes (229):
KIF21A, PHOX2A, CHN1, ROBO3, VANGL2, LMLN, HOXA1, VANGL1, SALL4, CLVS1, NKD2, FRMD7, FZD6, PRICKLE2, CTU2, PRELID1, NKD1, EBP, WNT11, MC1R, DDT, MAPDA, SEMA7A, ADGRG1, OR2B2,
AMTN, DPT, PTCH1, ANKRD6, CASQ2, GLRB, FRAT2, ZC3H13, DPAGT1, FUS, CELSR1, SURF1, SCRIB, FMN1, PPT1, NLK, FGF13, DUSP22, BMP2K, DAAM2, SSNA1, UBE2A, FRAT1, ECEL1, PDLIM1,
KCNV2, EFNB1, PMM2, FOXF2, DSE, PRICKLE1, FOXC2, WDFY2, CHD7, CTDP1, RAB2A, FZD3, HOXB1, IKBKG, CELSR2, MBD5, FGF17, DAAM1, CRLF1, FOXQ1, CASQ1, COPA, NBPF1, FOXL2, WNT5B,
SULT2B1, WDHD1, DVL3, EVC2, CCDC27, AMBN, RNF34, RAB2B, OSTM1, CELSR3, PCDH11Y, COL9A1, MAP3K7, MTM1, NMS, WNT5A, DVL2, PAF1, HES4, WNT3, PRKCZ, PCDH11X, LSR, DLG1, MCM8,
TBCE, SDCBP, OSCAR, CLCN7, ZIC2, RORA, LARS1, APPL1, EVC, NUMA1, GADD45G, TCIRG1, PEX19, SETX, CUL1, FYB1, NDUFB9, INTS11, OMG, FUT3, MYDGF, PTK7, DVL1, HTN3, FBLIM1,
PTPRN2, NR2E3, CYCS, YARS1, VSX1, JMJD6, CA8, STAT2, COL11A1, PAX6, IFITM2, EREG, NOTCH1, FZD4, TTPA, PANK2, ENAM, GNB1, MAP2K4, HEXA, CLCN1, SIX3, GREM2, BUB1B, APBB1,
CNTN2, GK, EFNB2, PLA2G6, BTC, PER1, HNF4A, TYRP1, FOXC1, NCSTN, UBE2S, EP300, AXIN1, PITX2, GLO1, FGF8, PRSS21, SEMA3A, FN1, UBE2K, MGAT5, CXCR5, TBP, LAX1, HEXB,
WNT3A, IDS, OR10T2, FUT2, FGF19, PRL, BSG, FGFR3, F3, PPP1R12A, CADM1, ATP7B, PIDD1, HCRT, MBP, TPH1, FGFR2, AQP4, ABCA4, TTR, GOLPH3, PLAT, AGT, PSEN1, AXL,
LRP2, PTER, ADCYAP1, MNX1, IFNB1, SERPINA7, DMPK, TF, CREBBP, AREG, NF1, NPHS2, COL2A1, PKD1P6, FOXP2, ERBB4, BCHE, ATXN3, F12, DNM2, CA2, ACAN, PKD1, FGF1, OXA1L,
SUMO2, ASPH, PPARA, CXCL12
